Organism: Homo sapiens
Source: DisGeNET, all sources
Class: Finding

Score 0.1 to 0.3 (16):
NR0B1, AIRE, CYP11A1, CYP11B1, CYP11B2, NR3C1, HSD3B2, HSD11B2, MC2R, NR3C2, SCNN1B, STAR, AAAS, TXNRD2, NNT, MRAP

Disease: Decreased circulating aldosterone level
UMLS: C0857899
